# homeostatic process

Organism: Mus musculus
Source: miEAA, miRPathDB GO Biological process mature

microRNAs (10):
mmu-miR-1191b-3p mmu-miR-135a-5p mmu-miR-135b-5p mmu-miR-1843a-3p mmu-miR-186-5p mmu-miR-1a-3p mmu-miR-206-3p mmu-miR-27a-5p mmu-miR-3073a-3p mmu-miR-7650-3p
